Organism: Homo sapiens
Source: Probes & Drugs

Targets (6):
- PRKACA (protein kinase cAMP-activated catalytic subunit alpha): biochemical pActivity 4.09
- PRKCB (protein kinase C beta): biochemical pActivity 5.92
- COQ8A (coenzyme Q8A): inhibitor; biochemical pActivity 6.2
- GSK3A (glycogen synthase kinase 3 alpha): inhibitor; biochemical pActivity 6.5
- PRKCG (protein kinase C gamma): biochemical pActivity 5.92
- GSK3B (glycogen synthase kinase 3 beta): inhibitor; biochemical pActivity 6.39

Compound: RO0317699-000
